Organism: Homo sapiens
Source: ChEA3 tissue library, fibroblast
Content: genes co-expressed with the factor in samples of this tissue

Co-expressed genes (300):
CDX2, PRDM13, E2F6P4, HOXD13, ESX1, CA8, CD207, CA2, NKX2-4, BARHL2, RPS2, AMOT, HEY1, RHOXF1P3, PDX1, POU4F1, LBX1, NKX2-5, ZCCHC12, SPINK2, HMX1, SMIM45, IRS4, HS6ST2, RP6-24A23.6,
SHISA8, RADX, NUP62CL, CLEC4F, RPS4X, ZNF768, HOXB9, SPDYC, GBX1, DUSP15, RPL39, FLT4, DADB-110M10.7, XXBAC-BPG32J3.19, FOXC1, PYGL, DUSP9, HAPLN2, CKMT1B, ZNF703, GPR27, CDC25A, PARP1, CSPG5, BCOR,
CYP4F32P, TUBBP5, TOMM20, SLAIN1, HELT, RBM11, FOXN4, OLIG1, RNF138, IGLVIVOR22-1, CBY2, CDC7, RHOXF1P1, GPR50, MAGEB18, TSC22D3, DIPK1B, GSTM3P1, NHLH2, DHFR, COQ8A, NRARP, NUP133, KLHL14, CKMT1A,
OLIG2, AGTR2, RAC3, HES5, PROK2, CRYGD, CSNK1E, BEX2, RPS15AP9, RP11-214N15.5, KRTAP19-1, RP11-126D17.1, RPL34P33, AP000936.1, PLS3, RP11-305L7.5, FOXRED2, KRT8P5, CYCSP48, RP11-538P18.1, PGAM1P2, RPRD1A, RP11-364B14.3, AC006445.6, MAGEB2,
EEF1G, RPL4, DPYSL5, PKLR, CTB-85P21.1, EXO1, RP11-147K6.2, POTEKP, RPS7P6, PKMP4, RPL36AP6, PGK1P2, RP11-44N17.1, AK2, RP11-313E4.1, RP11-1029M24.1, ZNF24, RP11-452K20.1, ALDH5A1, ZNF711, PRSS30P, GAPDHP29, BMP7, RP11-272G22.2, CEBPA,
GAPDHP44, PTP4A1P2, RP11-543B16.2, AC099535.4, COL2A1, FAM199X, RPL17P51, RPS8P6, HMGA1P6, RPL36A, CTC-260E6.2, RHOXF1, RP11-229A12.2, RP11-296A18.5, RP11-30K9.7, RPSAP11, RP11-560G2.2, CCDC117, TRAV19, GNAI2P1, RP11-388B24.4, HDAC1, RPSAP28, H1-0, TBPL2,
RPL41P2, TAS2R2, SNX10, SLC44A5, TUBB8P6, DMRT3, NUS1P4, GAPDHP63, CA3, LRATD2, MZT1, CDT1, AC004854.5, PRRT4, RP11-104D3.2, MAZ, RP11-252C24.2, LBR, RP11-8J9.5, RPL7P5, NUP210, RP11-343B5.1, RP4-580O19.2, CTC-448F2.3, GPC3,
DPP3P1, EEF1A1P24, CKB, AC068137.13, RACK1, ACTR3P3, GLO1, AHCYP5, SOWAHA, RPSA, RPS15AP25, MYO3A, HPCAL4, RPS4XP21, ARC, CNN2P10, RP11-204K16.1, PNMA8A, ABCC8, EMD, HPRT1P2, CYP4F9P, HOOK1, SCML1, MARCKSL1,
SUMO1P1, RPL29, AMBN, FCF1P6, MYL6P2, TP73, RP11-615I2.3, LHX6, HNRNPA1, RP11-28P17.3, EZHIP, CTD-2313D3.1, CEBPG, VDAC2P2, RP4-803A2.1, JAG2, CITED1, ZBBX, USP1, KCNJ4, MAPK8IP2, ALDOAP1, ANKRD34B, NUP205, PRKAR1AP1,
MAPK15, EMX1, FTH1P5, ZBTB33, RBBP4, RP5-862P8.2, RP11-369G6.2, KHDRBS1, COCH, SERBP1, HMGCLL1, RPA2, MNX1, AC092573.2, ZNF664, EIF4A1P6, SDC4P, PIM3, NKRF, VTA1P2, RCC2P4, DACH1, RP11-496I2.5, EEF1A1P7, LA16C-60H5.7,
CDKN2A, CALCB, HMGN1, AC114755.4, HOXC13, LONRF3, PDXP, PHB1P10, LRFN1, MAGEA2B, CPVL, RP11-536C10.11, PRR13P4, TAF5L, PAN2, DENND11, AD000091.3, RANP8, MIEF1, PSMD8P1, BTF3P9, DARS2, CTD-2122P11.1, RP11-307I14.2, RPS6,
SHC1P1, RPL24, COX5BP1, GALNT13, CYCSP33, GJA6P, TCEA1P3, RPL17P20, RPS4XP10, ADCK2, CTD-2501O3.2, TMEM74B, HES4, MAP7D2, UBBP1, EPB41, C2orf72, MST1, GLB1L2, NCBP2L, MEMO1P3, PPP1R8, CTD-2538A21.1, SMC1A, RP11-672L10.5

Transcription factor: EN2 (engrailed homeobox 2)
